SBK3 (SH3 domain binding kinase family member 3)
Homo sapiens, KEA3, GTEx.coexp library

Content: genes co-expressed with the kinase across GTEx samples

Co-expressed genes (300):
DKK3, ATE1, UQCRH, CRPPA, ATP5F1B, NDUFS1, TRIM55, MB, ZNF385B, UQCRC2, UQCRFS1, NEXN, SLC8A1, CPT1B, USP47, USP28, NPPA, ESRRA, TMT1B, MRPS9, MYOM3, MAPDA, B3GLCT, ATP5MC3, ACTC1,
ASPG, NDUFA8, ADPRHL1, HACD1, TBX5, ADGRD1, MYOM2, SSTR5, TMEM182, CORIN, NIPSNAP2, LINC02502, SGCD, PRKN, CIB2, TMOD1, FHOD3, CISD1, MIMS1, COPS5, ENAM, ANKRD1, PDE4DIP, MYOM1, ALPK2,
CDH2, MYZAP, PDLIM5, SLC4A3, OPA3, CYC1, COX7C, NDUFA12, NDUFV1, OR10P1, NDUFS6, COXFA4, DOK7, ASB11, SCN5A, COX7B, PRKAA2, CKMT2, FILIP1, GRXCR2, COX17, DLAT, NHLRC2, NALF2, COQ10A,
PRADC1, PXDNL, MYO18B, DGLUCY, SLC41A1, AK1, ACO2, KGD4, SLC25A11, OGDH, TNNC1, CMYA5, MYBPHL, ITGB1BP2, HSF2, TNNT2, ART3, SYNPO, SRL, PTGR2, WNK2, ACTN2, NES, NEBL, GOT2,
NNT, ATP5F1A, BMP10, SMIM30, NDUFV3, STYXL2, NFE2L1, MRPS23, PRR32, COX6B1, CSRP3, IDI2-AS1, NDUFB3, PSMD8, LINC01954, SHD, UQCR11, CLIC5, ATP5PD, UNC45B, ATP5MC1, MIR208A, UQCC2, ATP5PF, RABGAP1L,
NDUFAF5, PAK6-AS1, PPP2R3B, LMOD2, HHATL, MTCP1, EXOG, DAND5, SMYD1, HADHB, YAF2, EIF1B, MRPL15, PLA2G5, LINC00881, MDH1, FUNDC2, PAM, GOT1, NKX2-5, TBX20, C19orf47, CHRM2, PRUNE1, PEBP4,
DMAC1, LPAR3, COX7A1, HADHA, NDUFA9, NDUFB4, INKA2-AS1, HCCS, MIPEP, IDH3A, NDUFA6, CRIP2, ATP5PB, SSTR5-AS1, LAPTM4B, CAMK2D, SLC25A12, MYLK3, FITM2, TCAP, ATP5PO, EPS15L1, ATAD1, PKP2, HSPB7,
C14orf180, ATP2A2, RBPMS2, MAPKAPK2, TECRL, PCARE, NDUFS5, SBK2, TIMMDC1, ETFDH, SMPX, PLCXD3, RRAGD, PLPP7, KRABD2, PDHA1, KCNIP2, CSDC2, LRRFIP2, ADAMTS7, MAPKAPK3, MFN2, LINC01128, LDB3, MYBPC3,
UQCRB, BOLA3, FBXO40, PLN, SDHB, MLIP, HSPB3, CRYAB, FGF12, NDUFS2, CASQ2, NUBPL, UQCRC1, DCUN1D2, AFG3L2, NDUFB5, FH, COX8A, CS, SLC25A4, CCDC141, ATP5MG, COX5B, MYL7, COX6A2,
POPDC2, ANO5, UQCRHL, FXR2, ATP5F1C, OXCT2P1, COX5A, PDHB, COX10, PRKAG2, MDH2, IMMT, NDUFB6, MYH6, MTUS2, NPY6RP, FABP3, POLR3GL, NDUFC1, MRPS7, SDHA, MYL4, HRC, HSPB2, OTOGL,
LINC02517, CHCHD10, CHRNE, NDUFAF4, NDUFB2, GATB, DHRS7C, ARMH3, NAV2-AS2, IGSF5, TNNI3K, NDUFB10, PTDSS1, GPD1L, FSD2, TMEM178B, MYOZ2, RILPL1, CISTR, TMEM143, LINC01880, CYCS, NDUFAB1, RD3L, TIMM21,
CHCHD3, NKX2-6, S100A1, NMRK2, AIFM1, NRTN, MRS2, ZNF106, PRKACA, RBM24, NDUFB1, KLHL31, MTIF3, WASHC2EP, NDUFA1, NTMT2, RBM20, RYR2, SGCG, PDE7A, TENM2, FITM1, HCN4, SYNPO2L, MLYCD
